Organism: Mus musculus
Source: MSigDB 2026.2.Mm, Mammalian Phenotype Ontology

Members (21):
- Abcg5 (ATP binding cassette subfamily G member 5)
- Abcg8 (ATP binding cassette subfamily G member 8)
- Ace2 (angiotensin converting enzyme 2)
- Ada (adenosine deaminase)
- Adamts2 (ADAM metallopeptidase with thrombospondin type 1 motif 2)
- Cav1 (caveolin 1, caveolae protein)
- Cby1 (chibby family member 1, beta catenin antagonist)
- Cela1 (chymotrypsin-like elastase family, member 1)
- Clock (clock circadian regulator)
- Dcaf5 (DDB1 and CUL4 associated factor 5)
- Fancm (Fanconi anemia, complementation group M)
- Gfi1b (growth factor independent 1B)
- Gtf2ird1 (general transcription factor II I repeat domain-containing 1)
- Hmgb1 (high mobility group box 1)
- Ltn1 (listerin E3 ubiquitin protein ligase 1)
- Pamr1 (peptidase domain containing associated with muscle regeneration 1)
- Prdm8 (PR domain containing 8)
- Ptchd4 (patched domain containing 4)
- Snap25 (synaptosomal-associated protein 25)
- Tpsg1 (tryptase gamma 1)
- Zim1 (zinc finger, imprinted 1)

Gene set: MP_INCREASED_LUNG_ELASTANCE
faster ability of the lung to recoil toward its resting dimensions upon removal of pressure without disruption, usually expressed as the unit volume of change in the lung per unit of decreased pressure change; the reciprocal of compliance
Exact source: MP:0011044
